Organism: Bos taurus
Source: Gene Ontology annotations
Aspect: biological process
Evidence codes: IBA biological aspect of ancestor; IEA electronic annotation; ISS sequence or structural similarity

Genes annotated directly (4):
- A0AAF6YN83: involved in, IEA
- PEX13 (peroxisomal biogenesis factor 13): involved in, IEA; ISS; IBA
- PEX5 (peroxisomal biogenesis factor 5): involved in, IBA; IEA
- PEX14 (peroxisomal biogenesis factor 14): involved in, IEA

GO term: protein import into peroxisome matrix, docking
The process in which a complex formed of a peroxisome targeting sequence (PTS) receptor bound to a PTS-bearing protein docks with translocation machinery in the peroxisomal membrane.
Identifier: GO:0016560
Synonyms: peroxisome matrix protein import, docking; protein docking during peroxisome matrix protein import; protein docking during protein import into peroxisome matrix; protein docking during protein transport into peroxisome matrix; protein transport into peroxisome matrix, docking
Parent terms: is a intracellular protein localization; part of protein import into peroxisome matrix
